Disease: DEVELOPMENTAL DELAY WITH VARIABLE NEUROLOGIC AND BRAIN ABNORMALITIES
Species: Homo sapiens
Database: Rat Genome Database disease ontology annotations
Description: This disease is characterized most often by motor and speech delay apparent from early childhood. Most patients have delayed walking and variably impaired intellectual development.
Identifier: DOID:9005399
Synonyms: DENBA; LMBRD2-RELATED CONDITION; LMBRD2-RELATED DISORDER
Parent terms: is a Neurodevelopmental Disorders
Evidence codes: IAGP association of genotype and phenotype

Genes annotated directly (1):
- LMBRD2 (LMBR1 domain containing 2): IAGP from ClinVar; IAGP from OMIM; IAGP from ClinVar PMID:25741868
